Glomus Jugulare Tumor
Homo sapiens, Rat Genome Database disease ontology annotations

A paraganglioma involving the glomus jugulare, a microscopic collection of chemoreceptor tissue in the adventitia of the bulb of the jugular vein. It may cause paralysis of the vocal cords, attacks of dizziness, blackouts, and nystagmus. It is not resectable but radiation therapy is effective. It regresses slowly, but permanent control is regularly achieved. (From Dorland, 27th ed; Stedman, 25th ed; DeVita Jr et al., Cancer: Principles & Practice of Oncology, 3d ed, pp1603-4)

Identifier: DOID:9002449
Synonyms: familial glomus tumors, 1; glomus jugulare tumors
Parent terms: is a paraganglioma
Evidence codes: IAGP association of genotype and phenotype

Genes annotated directly (2):
- SDHD (succinate dehydrogenase complex subunit D): IAGP from ClinVar PMID:17041923; IAGP from ClinVar PMID:17667967; IAGP from ClinVar PMID:25695889; 2 more
- SDHA (succinate dehydrogenase complex flavoprotein subunit A): IAGP from ClinVar PMID:25720320
